response to arsenic-containing substance
Macaca mulatta, Gene Ontology annotations

Any process that results in a change in state or activity of a cell or an organism (in terms of movement, secretion, enzyme production, gene expression, etc.) as a result of an arsenic stimulus from compounds containing arsenic, including arsenates, arsenites, and arsenides.

Identifier: GO:0046685
Synonyms: response to arsenic
Parent terms: is a response to chemical
Child terms with annotated genes: cellular response to arsenic-containing substance (11); detoxification of arsenic-containing substance (1); response to arsenite(3-) (1); response to arsenite ion (3); response to sodium arsenite (4)
Aspect: biological process
Evidence codes: IEA electronic annotation

Genes annotated directly (1):
- RNF4 (ring finger protein 4): involved in, IEA

Further genes annotated to more specific terms (12):
- ZFAND1 (zinc finger AN1-type containing 1)
- SLC38A2 (solute carrier family 38 member 2)
- VCP (valosin containing protein)
- ZC3H12A (zinc finger CCCH-type containing 12A)
- AQP9 (aquaporin 9)
- MKNK2 (MAPK interacting serine/threonine kinase 2)
- MAPK13 (mitogen-activated protein kinase 13)
- HNRNPA1 (heterogeneous nuclear ribonucleoprotein A1)
- GSTO2 (glutathione S-transferase omega 2)
- HSF1 (heat shock transcription factor 1)
- DHX36 (DEAH-box helicase 36)
- DDX3X (DEAD-box helicase 3 X-linked)
